# V4R(WBbt:0004892)

Organism: Caenorhabditis elegans
Source: WormEnrichr library Anatomic Associations WormBase 2018
Set type: genes associated with an anatomical structure

Genes (18):
- cam-1 (Tyrosine-protein kinase receptor cam-1)
- cdh-3 (Cadherin-3)
- ceh-16 (Homeobox protein engrailed-like ceh-16)
- ceh-20 (Homeobox protein ceh-20)
- cki-1 (Cyclin-dependent kinase inhibitor 1)
- cye-1 (G1/S-specific cyclin-E)
- daf-3 (Smad protein daf-3)
- dpy-19 (C-mannosyltransferase dpy-19)
- egl-18 (Putative transcription factor egl-18)
- kcnl-2 (Calmodulin-binding domain-containing protein)
- lin-22 (Helix-loop-helix protein lin-22)
- nhr-168 (Nuclear Hormone Receptor family)
- nhr-25 (Nuclear hormone receptor family member nhr-25)
- peb-1 (FLYWCH-type zinc finger-containing protein peb-1)
- plx-1 (Sema domain-containing protein)
- rnt-1 (Runt-related transcription factor rnt-1)
- scc-1 (Sister chromatid cohesion protein 1)
- vab-1 (Ephrin receptor 1)
